microRNA set: Sfmbt2
Species: Mus musculus
Database: miEAA, miRTarBase mature

microRNAs (1):
mmu-miR-3086-5p
